Compound: IMIPENEM
Species: Homo sapiens
Database: Probes & Drugs

Targets (31):
- AMPC: inhibitor; covalent
- BLA: inhibitor; covalent
- BLA(BEL1): inhibitor; covalent
- BLA-ACC-1: inhibitor; covalent
- BLAB: activator
- BLAGES-13: biochemical pActivity 6.82
- BLAGES-5: inhibitor; covalent
- BLAOXA-10: inhibitor; covalent
- BLAOXA-163: inhibitor; covalent
- BLAPER-2: biochemical pActivity 7.22
- BLAR1: inhibitor; covalent
- DACA: inhibitor; covalent
- DACB: inhibitor; drug target
- DACC: inhibitor; drug target
- FTSI: inhibitor; covalent
- GES-1: inhibitor; covalent
- KPC-2: inhibitor; covalent
- LDTA: inhibitor; covalent
- LDTB: inhibitor; covalent
- MRCA: inhibitor
- MRCB: inhibitor
- MRDA: inhibitor
- OXA-23: inhibitor; covalent
- OXA-239: inhibitor; covalent
- OXA-48: inhibitor; covalent
- PBP4: inhibitor
- PBP5: inhibitor; covalent
- PBPA: inhibitor; covalent
- PBPC: inhibitor
- PONA: inhibitor; covalent
- YKUD: inhibitor; covalent
